GO term: calcium ion homeostasis
Species: Nakaseomyces glabratus CBS 138
Database: Gene Ontology annotations
Description: Any process involved in the maintenance of an internal steady state of calcium ions within an organism or cell.
Identifier: GO:0055074
Synonyms: regulation of calcium ion concentration
Parent terms: is a monoatomic cation homeostasis; is a inorganic ion homeostasis
Child terms with annotated genes: intracellular calcium ion homeostasis (1)
Aspect: biological process
Evidence codes: IMP mutant phenotype

Genes annotated directly (4):
- CNA1: acts upstream of or within, IMP PMID:22690377
- CNB1 (calcineurin regulatory subunit B): acts upstream of or within, IMP PMID:22690377
- RCN1 (Rcn1p): acts upstream of or within, IMP PMID:22690377
- RCN2 (Rcn2p): acts upstream of or within, IMP PMID:22690377

Further genes annotated to more specific terms (1):
CAGL0M10615g
